Set: Cercopithecine betaherpesvirus 5 regulatory protein IE1 (gene: UL123)
Species: Homo sapiens
Database: Enrichr library Virus-Host PPI P-HIPSTer 2020
Set type: human proteins that interact, or are predicted to interact, with a virus or viral protein
Resource: http://phipster.org/

Genes (27):
ATM, ATP5F1D, YWHAQ, STAT3, APP, FN1, BAG3, ELAVL1, SFN, YWHAZ, VARS1, YWHAH, STAT1, TERF1, SRC, CSNK2A1, YWHAE, CDK2, HSPA8, EP300, YWHAB, TRIB3, ESR1, GRB2, TERF2,
GSK3B, YWHAG
